Organism: Homo sapiens
Source: ChEA3, GTEx co-expression library
Content: the 300 genes whose expression follows the factor's most closely across GTEx samples

Co-expressed genes (300):
PGLYRP1, TARM1, CEACAM8, RNASE3, RAB44, VSTM1, BPI, PRAM1, PADI4, RNASE2, MS4A3, DEFA4, CEACAM21, CEACAM3, GFI1B, HBA2, HBD, SPNS3, CAMP, HBB, AZU1, FCN1, GATA1, CLC, PRSS57,
PSTPIP1, HCST, CDA, PILRA, CFP, SIGLEC5, WAS, RETN, GRK6, MFSD2B, DEFA1B, LST1, MPP1, C19orf38, GPSM3, RHOG, DEFA8P, RGL4, SHISAL2A, ARRB2, AOAH, TYROBP, PCED1B-AS1, BST1, R3HDM4,
OSCAR, BIN2, TSPAN32, ELANE, GRAP2, PRTN3, RAC2, TAGAP, VAV1, SNX20, NCF1B, CD300C, EPB42, CD300LB, LINC00570, HBA1, FGD3, MEFV, NFE2, SIRPB1, APOBR, RIN3, CD300LF, GPR141, FMNL1,
SPI1, SIGLEC7, SERPINB10, NCF4, LILRA2, NCF1, RNASEK, SIGLEC14, ARHGAP9, ADAM8, RGS19, GP9, IL2RG, TNFSF8, TREM1, LRRC25, CD300A, ITGAM, ADGRG3, LSP1, ZBP1, GMIP, OR2W3, NCF1C, NCF2,
RHD, FERMT3, SELPLG, RELT, TBC1D10C, TRIM10, LILRB3, ANXA2R, NCR1, SH3BGRL3, ADGRE3, CD33, ITGB2-AS1, IFIT1B, CLEC4A, ZDHHC18, PLBD1, RASGRP4, HBM, LINC00528, ICAM3, QTGAL, TMEM71, CTSG, ARHGAP25,
DOK2, PELATON, PF4, MYO1F, CLEC5A, DEDD2, LCP2, XKR8, DPEP2, ZNF394, JAML, LINC00937, CSF2RA, TREML3P, CR1L, LYL1, LILRA1, MPO, PIK3CG, ARMH1, SIRPG, S100Z, IL12RB1, SOWAHD, TRIM58,
H2BC4, C1orf162, LIMD2, FCAR, TSPO2, ACAP1, ARL11, TMIGD2, FRAT2, COTL1, PIK3R5, CNPY3, SLA2, ARHGAP45, RNF166, PPCDC, AGTRAP, HCK, SLC12A5-AS1, CST7, CD3D, LILRA6, DOK3, RARA-AS1, LAPTM5,
CYBA, C5AR2, UBASH3A, ITGB2, HLA-B, OAZ1, NHSL2, SIGLEC9, DHX34, LINC02273, FGR, MXD3, CD101, S1PR4, TBXAS1, FKBP8, LPAR2, IGSF6, SHKBP1, GPR84, C11orf21, APBB1IP, C3orf86P, CD7, KLF1,
GAPT, LILRB2, FYB1, ARHGDIB, NINJ1, DEF6, PTCRA, APOBEC3A, DENND1C, CYTH4, CMTM7, H3-3A, C5AR1, GZMM, CYTIP, CD244, TUBB1, CD40LG, VNN3P, FCER1G, LINC01506, C16orf54, SYTL3, IGFLR1, CORO1A,
E2F2, HCAR3, MPIG6B, CD8B, GMFG, SNAI3, TNFRSF10C, UNC13D, CYBB, TGFB1, DOK1, SCML4, CDKN2D, PPBP, PEAK3, GFI1, FPR2, SUPT4H1, FUT7, CD3G, CD2, CKLF, LY6G6F, TRAF3IP3, THEMIS2,
PGS1, VASP, KLRB1, C3AR1, MSRB1, H3C4, LINC00324, CARD9, ANKRD55, STXBP2, NPL, GYPB, ADGRE2, FOXP3, HLA-G, RPS6KA1, TMEM86B, ALOX5AP, RHCE, SIRPB2, RIPOR2, CPPED1, TIPE2, EVI2B, NINJ2,
GPR132, ATOSB, FFAR2, MYD88, ADAMTSL4-AS1, NKG7, MIIP, TNFSF13B, CD37, ADGRE1, TKT, IL17RA, CCR3, UBALD2, RAB43, STX10, PYCARD, SLC25A37, TREML1, SP110, ARHGAP30, NFE4, PDE6G, TRAT1, AP5B1

Transcription factor: CEBPE (CCAAT enhancer binding protein epsilon)
